Organism: Homo sapiens
Source: MSigDB 2026.2.Hs, Human Phenotype Ontology

Members (102):
- AASS (aminoadipate-semialdehyde synthase)
- ACOX1 (acyl-CoA oxidase 1)
- ACTA1 (actin alpha 1, skeletal muscle)
- AFF2 (ALF transcription elongation factor 2)
- ALDH3A2 (aldehyde dehydrogenase 3 family member A2)
- ALG13 (ALG13 UDP-N-acetylglucosaminyltransferase subunit)
- AQP4 (aquaporin 4)
- ARSA (arylsulfatase A)
- ASAH1 (N-acylsphingosine amidohydrolase 1)
- ATP2B3 (ATPase plasma membrane Ca2+ transporting 3)
- ATP7B (ATPase copper transporting beta)
- ATXN3 (ataxin 3)
- BCKDK (branched chain keto acid dehydrogenase kinase)
- BSND (barttin CLCNK type accessory subunit beta)
- CACHD1 (cache domain containing 1)
- CAPN3 (calpain 3)
- CAV3 (caveolin 3)
- CHD8 (chromodomain helicase DNA binding protein 8)
- CLCN1 (chloride voltage-gated channel 1)
- CLCNKA (chloride voltage-gated channel Ka)
- CLCNKB (chloride voltage-gated channel Kb)
- CLN5 (CLN5 lysosomal BMP synthase)
- CLN8 (CLN8 transmembrane ER and ERGIC protein)
- CLTC (clathrin heavy chain)
- CMPK2 (cytidine/uridine monophosphate kinase 2)
- CWF19L1 (CWF19 like cell cycle control factor 1)
- DARS2 (aspartyl-tRNA synthetase 2, mitochondrial)
- DCC (DCC netrin 1 receptor)
- DEAF1 (DEAF1 transcription factor)
- DNAL4 (dynein axonemal light chain 4)
- DNM1L (dynamin 1L)
- FDXR (ferredoxin reductase)
- FXN (frataxin)
- GALC (galactosylceramidase)
- GALT (galactose-1-phosphate uridylyltransferase)
- GJB1 (gap junction protein beta 1)
- GPRC5B (G protein-coupled receptor class C group 5 member B)
- GRIN2A (glutamate ionotropic receptor NMDA type subunit 2A)
- HAX1 (HCLS1 associated protein X-1)
- HEPACAM (hepatic and glial cell adhesion molecule)
- HNRNPA1 (heterogeneous nuclear ribonucleoprotein A1)
- HTT (huntingtin)
- JAM2 (junctional adhesion molecule 2)
- KBTBD13 (kelch repeat and BTB domain containing 13)
- KCNA1 (potassium voltage-gated channel subfamily A member 1)
- KCNC3 (potassium voltage-gated channel subfamily C member 3)
- KDM4B (lysine demethylase 4B)
- KLHL41 (kelch like family member 41)
- LRRC7 (leucine rich repeat containing 7)
- MAN2B1 (mannosidase alpha class 2B member 1)
- MAPT (microtubule associated protein tau)
- MECR (mitochondrial trans-2-enoyl-CoA reductase)
- MICU1 (mitochondrial calcium uptake 1)
- MLC1 (modulator of VRAC current 1)
- MORC2 (MORC family CW-type zinc finger 2)
- MPZ (myelin protein zero)
- MSL2 (MSL complex subunit 2)
- MYORG (myogenesis regulating glycosidase)
- MYPN (myopalladin)
- NAA60 (N-alpha-acetyltransferase 60, NatF catalytic subunit)
- NEB (nebulin)
- NKX2-1 (NK2 homeobox 1)
- NR4A2 (nuclear receptor subfamily 4 group A member 2)
- NTN1 (netrin 1)
- PAK3 (p21 (RAC1) activated kinase 3)
- PANK2 (pantothenate kinase 2)
- PDGFB (platelet derived growth factor subunit B)
- PDGFRB (platelet derived growth factor receptor beta)
- PDHA1 (pyruvate dehydrogenase E1 subunit alpha 1)
- PLA2G6 (phospholipase A2 group VI)
- PMP22 (peripheral myelin protein 22)
- POLR3A (RNA polymerase III subunit A)
- PPP2R5C (protein phosphatase 2 regulatory subunit B'gamma)
- PRNP (prion protein (Kanno blood group))
- PSAP (prosaposin)
- RAB32 (RAB32, member RAS oncogene family)
- RAD51 (RAD51 recombinase)
- RNF125 (ring finger protein 125)
- RNF168 (ring finger protein 168)
- RRP12 (ribosomal RNA processing 12 homolog)
- SCO2 (synthesis of cytochrome C oxidase 2)
- SDHA (succinate dehydrogenase complex flavoprotein subunit A)
- SKOR2 (SKI family transcriptional corepressor 2)
- SLC20A2 (solute carrier family 20 member 2)
- SLC22A5 (solute carrier family 22 member 5)
- SLC2A3 (solute carrier family 2 member 3)
- SLC39A14 (solute carrier family 39 member 14)
- SLC52A2 (solute carrier family 52 member 2)
- SLC52A3 (solute carrier family 52 member 3)
- SPTAN1 (spectrin alpha, non-erythrocytic 1)
- SQSTM1 (sequestosome 1)
- SYNE1 (spectrin repeat containing nuclear envelope protein 1)
- TIA1 (TIA1 cytotoxic granule associated RNA binding protein)
- TPM2 (tropomyosin 2)
- TPM3 (tropomyosin 3)
- TPP1 (tripeptidyl peptidase 1)
- TSHB (thyroid stimulating hormone subunit beta)
- TTN (titin)
- TTPA (alpha tocopherol transfer protein)
- TWNK (twinkle mtDNA helicase)
- UBE3A (ubiquitin protein ligase E3A)
- XPR1 (xenotropic and polytropic retrovirus receptor 1)

Set: HP_CLUMSINESS
Clumsiness. Lack of physical coordination resulting in an abnormal tendency to drop items or bump into objects. [https://orcid.org/0000-0002-0736-9199]
Exact source: HP:0002312
